GO term: chitinase activity
Species: Caenorhabditis elegans
Database: Gene Ontology annotations
Description: Catalysis of the hydrolysis of (1->4)-beta linkages of N-acetyl-D-glucosamine (GlcNAc) polymers of chitin and chitodextrins.
Identifier: GO:0004568
Parent terms: is a hydrolase activity, hydrolyzing O-glycosyl compounds
Child terms with annotated genes: endochitinase activity (5)
Aspect: molecular function
Evidence codes: IBA biological aspect of ancestor; IDA direct assay; IEA electronic annotation

Genes annotated directly (3):
- cht-4 (GH18 domain-containing protein): enables, IBA; IEA
- cht-3 (Chitinase-like protein C25A8.4): enables, IBA
- cht-1 (putative endochitinase): enables, IDA PMID:33691404; IBA; IEA

Genes annotated directly: enables, IEA (4):
- cht-5 (Glycoside hydrolase family 19 catalytic domain-containing protein)
- cht-6 (Glycoside hydrolase family 19 catalytic domain-containing protein)
- R10D12.15 (Glycoside hydrolase family 19 catalytic domain-containing protein)
- T26F2.1 (Glycoside hydrolase family 19 catalytic domain-containing protein)

Further genes annotated to more specific terms (3):
- lmd-4 (LysM domain-containing protein)
- lmd-5 (LysM Domain (peptidoglycan binding) protein)
- cht-2 (GH18 domain-containing protein)
